Organism: Dictyostelium discoideum
Source: Gene Ontology annotations
Aspect: molecular function
Evidence codes: IBA biological aspect of ancestor; IEA electronic annotation

Genes annotated directly (4):
- DDB_G0288707 (hypothetical protein): enables, IEA; IBA
- DDB_G0275113 (hypothetical protein): enables, IEA; IBA
- DDB_G0271690 (hypothetical protein): enables, IEA; IBA
- DDB_G0272871 (hypothetical protein): enables, IBA

GO term: RNA polymerase II CTD heptapeptide repeat phosphatase activity
Catalysis of the reaction: RNA polymerase II large subunit CTD heptapeptide repeat--phospho-L-serine/threonine (consensus YSPTSPS) + H2O = RNA polymerase II large subunit + phosphate.
Identifier: GO:0008420
Synonyms: CTD phosphatase activity; RNA polymerase II carboxy-terminal domain phosphatase activity
Parent terms: is a protein serine/threonine phosphatase activity; is a RNA polymerase II CTD heptapeptide repeat modifying activity
